Beta-catenin phosphorylation cascade
Rattus norvegicus, Reactome, Enrichment Map gene sets

Identifier: R-RNO-196299.1
Note: members projected from human orthologs

Genes (17):
- Ppp2r5d (protein phosphatase 2, regulatory subunit B', delta)
- Ppp2r5a (protein phosphatase 2, regulatory subunit B', alpha)
- Gsk3b (glycogen synthase kinase 3 beta)
- Amer1 (APC membrane recruitment protein 1)
- Axin1 (axin 1)
- Ctnnb1 (catenin beta 1)
- Ppp2r1a (protein phosphatase 2 scaffold subunit A alpha)
- Apc (APC regulator of WNT signaling pathway)
- Ppp2r5b (protein phosphatase 2, regulatory subunit B', beta)
- Frat2 (FRAT regulator of WNT signaling pathway 2)
- Csnk1a1 (casein kinase 1, alpha 1)
- Ppp2r1b (protein phosphatase 2 scaffold subunit A beta)
- Ppp2ca (protein phosphatase 2 catalytic subunit alpha)
- Frat1 (FRAT regulator of WNT signaling pathway 1)
- Ppp2r5c (protein phosphatase 2, regulatory subunit B', gamma)
- Ppp2cb (protein phosphatase 2 catalytic subunit beta)
- Ppp2r5e (protein phosphatase 2 regulatory subunit B', epsilon)
